abdominal tracheal pit 1
Drosophila melanogaster, FlyBase phenotype annotations (phenotypic class, or the anatomical structure affected)

Tracheal pit of the first abdominal segment of the embryo.

Identifier: FBbt:00000202
Synonyms: tracheal pit 3
Parent terms: is a abdominal tracheal primordium 1; is a abdominal tracheal pit

Genes whose perturbation gives this phenotype (1):
- hh (hedgehog): hh<8> PMID:11290298
